WDR45 (Homo sapiens): relations recorded in curated interaction databases

WDR45 interacts with AMOT (BioGRID) [PMID 34079125]; APEX1 (BioGRID) [PMID 28986522]; APP (BioGRID) [PMID 21832049]; ARF6 (BioGRID) [PMID 34079125]; ARSK (BioGRID) [PMID 33961781]; ATG2A (IntAct/BioGRID) [PMID 20562859, 30185561, 31412244, 34368840]; ATG2B (IntAct/BioGRID) [PMID 20562859, 28514442, 33961781, 35271311]; CEP89 (IntAct/BioGRID) [PMID 26638075]; CFAP184 (BioGRID) [PMID 33961781]; CISD1 (BioGRID) [PMID 33961781]; CLNS1A (BioGRID) [PMID 18984161]; CLTA (BioGRID) [PMID 34079125]; CSNK1A1 (BioGRID) [PMID 29593330]; CUL3 (BioGRID) [PMID 35563538]; DNAJA2 (BioGRID) [PMID 33961781]; DRD2 (IntAct/BioGRID) [PMID 28514442]; DUSP26 (BioGRID) [PMID 27432908]; EDEM1 (BioGRID) [PMID 32423001]; EZR (IntAct/BioGRID) [PMID 29568061]; GBF1 (BioGRID) [PMID 31519766]; HDAC11 (IntAct/BioGRID) [PMID 28514442, 33961781]; HNRNPH1 (BioGRID) [PMID 26760575]; HTT (IntAct/BioGRID) [PMID 25959826]; IMPDH2 (BioGRID) [PMID 34079125]; LCN8 (BioGRID) [PMID 33961781].
WDR45 interacts with LHX6 (IntAct/BioGRID) [PMID 26186194, 28514442, 33961781]; MAP1LC3B (BioGRID) [PMID 31006538]; MDM2 (IntAct) [PMID 20195357]; MOSPD3 (BioGRID) [PMID 33961781]; NEFM (BioGRID) [PMID 34079125]; PLEKHA4 (BioGRID) [PMID 31091453]; PLGRKT (BioGRID) [PMID 33961781]; POC1A (IntAct/BioGRID) [PMID 26638075]; PXN (BioGRID) [PMID 34079125]; RAB2A (BioGRID) [PMID 34079125]; RAB4A (BioGRID) [PMID 34079125]; RAB7A (BioGRID) [PMID 34432599]; RAC2 (BioGRID) [PMID 31871319]; RHOF (BioGRID) [PMID 31871319]; RIGI (BioGRID) [PMID 32513696]; SALL2 (IntAct/BioGRID) [PMID 28514442]; SLC25A11 (IntAct/BioGRID) [PMID 26186194, 28514442, 33961781]; SPAST (IntAct/BioGRID) [PMID 28514442, 33961781]; TALDO1 (IntAct/BioGRID) [PMID 26186194, 28514442]; TMOD1 (BioGRID) [PMID 34079125]; XAGE1A (IntAct/BioGRID) [PMID 28514442]; XAGE1B (IntAct/BioGRID) [PMID 28514442]; XPO1 (BioGRID) [PMID 26673895]; ZFYVE1 (BioGRID) [PMID 33499712].